Organism: Saccharomyces cerevisiae
Source: YeastEnrichr library PPI Hubs BioGRID 2018
Set type: interaction partners of the named gene

Genes (56):
CPR6, VAM6, SSA1, BRE5, APL2, HSP82, RIX1, SPT15, NAS6, SCP160, RQC1, TIF4631, SSB2, CDC28, SNL1, RMP1, RPC82, GIS2, PUF3, SAM50, DSN1, DHH1, VID30, RAI1, UBP3,
UBC, PRE1, NOG2, ASC1, TIF6, ULP2, TMA108, RLP7, RPN1, RPT5, RRP17, NOP13, RPF2, SLF1, BFR1, DVL3, RKR1, PUF2, LOC1, RPN11, NAB2, TOM1, SRO9, TMA46, NOC2,
CRM1, RPL16A, SMT3, NOC4, VID24, DVL2

Gene set: RPL9A
